# delta dna polymerase complex

Organism: Homo sapiens
Source: Harmonizome dataset GO Cellular Component Annotations 2015
Set type: cellular component

A multimeric DNA polymerase enzyme complex which differs in composition amongst species; in humans it is a heterotetramer of four subunits of approximately 125, 50, 68 and 12kDa, while in S. cerevisiae, it has three different subunits which form a heterotrimer, and the active enzyme is a dimer of this heterotrimer. Functions in DNA replication, mismatch repair and excision repair. (Gene Ontology, GO_0043625)

Genes (2):
POLD3, POLD1

Link: http://amigo.geneontology.org/amigo/term/GO:0043625
